Organism: Rattus norvegicus
Source: Rat Genome Database disease ontology annotations
Evidence codes: ISO sequence orthology

Genes annotated directly (1):
- Deaf1 (DEAF1 transcription factor): ISO from OMIM; ISO from ClinVar PMID:17576681

Disease: Dyskinesias, Seizures, and Intellectual Developmental Disorder
Identifier: DOID:9007457
Synonyms: DYSEIDD; Dyskinesia, seizures, and intellectual developmental disorder; INTELLECTUAL DISABILITY-EPILEPSY-EXTRAPYRAMIDAL SYNDROME; NEDHELS; NEURODEVELOPMENTAL DISORDER WITH HYPOTONIA AND IMPAIRED EXPRESSIVE LANGUAGE AND WITH OR WITHOUT SEIZURES; Neurodevelopmental disorder with hypotonia, impaired expressive language, and with or without seizures
Parent terms: is a intellectual disability; is a visual epilepsy; is a epilepsy; is a Dyskinesias
